lysine-tRNA ligase activity
Dictyostelium discoideum, Gene Ontology annotations

Catalysis of the reaction: ATP + L-lysine + tRNA(Lys) = AMP + diphosphate + L-lysyl-tRNA(Lys).

Identifier: GO:0004824
Synonyms: lysyl-tRNA synthetase activity
Parent terms: is a aminoacyl-tRNA ligase activity
Aspect: molecular function
Evidence codes: IBA biological aspect of ancestor; IEA electronic annotation; ISS sequence or structural similarity

Genes annotated directly (2):
- mlysS (leucyl-tRNA synthetase): enables, IEA; ISS; IBA
- lysS (lysine-tRNA ligase): enables, IEA; ISS; IBA
